Organism: Xenopus laevis
Source: Alliance of Genome Resources disease annotations
Evidence codes: IEA electronic annotation

Associated genes (1):
- tctn3.L (tectonic family member 3 L homeolog): implicated via orthology, IEA based on TCTN3 (Hsa)

Disease: orofaciodigital syndrome IV
An orofaciodigital syndrome that is characterized by dysmorphic facies, the development of harmartomas of the tongue, polydactyly and limb dysplasia, has material basis in autosomal recessive inheritance of mutations in the TCTN3 gene.
Identifier: DOID:0060374
Synonyms: Baraitser-Burn syndrome; Mohr-Majewski Syndrome; OFD4; OFDS IV; OFD Syndrome, Baraitser-Burn Type; OFD syndrome with tibial defects
Parent terms: is a autosomal recessive disease; is a orofaciodigital syndrome
